GO term: myo-inositol transport
Species: Gallus gallus
Database: Gene Ontology annotations
Description: The directed movement of myo-inositol into, out of or within a cell, or between cells, by means of some agent such as a transporter or pore. Myo-inositol is 1,2,3,4,5/4,6-cyclohexanehexol, a growth factor for animals and microorganisms.
Identifier: GO:0015798
Synonyms: vitamin Bh transport
Parent terms: is a organic hydroxy compound transport
Aspect: biological process
Evidence codes: IBA biological aspect of ancestor; IEA electronic annotation

Genes annotated directly (3):
- SLC5A3 (solute carrier family 5 member 3): involved in, IEA
- SLC5A11 (solute carrier family 5 member 11): involved in, IEA
- SLC2A13 (solute carrier family 2 member 13): involved in, IBA; IEA
